carcinine import across plasma membrane
Drosophila melanogaster, Gene Ontology annotations

The directed movement of carcinine from outside of a cell, across the plasma membrane and into the cytosol.

Identifier: GO:1905130
Parent terms: is a azole transmembrane transport; is a modified amino acid transport; is a import across plasma membrane
Aspect: biological process
Evidence codes: IDA direct assay; IMP mutant phenotype

Genes annotated directly (1):
- CarT (Carcinine transporter): involved in, IDA PMID:26653853; IDA PMID:26713872; IMP PMID:26713872; IDA PMID:26923590
